Gene list: PMC5347768-oncotarget-07-83270-s002.docx-0-PAX7 PAX7
Species: Homo sapiens
Database: Enrichr library Rummagene transcription factors
Study: PMC5347768
Set type: gene sets mined from supplementary tables of open-access papers
Resource: https://rummagene.com/

Genes (40):
PRKAR1A, PKHD1, PIK3CD, PPARG, PDGFB, PHOX2B, PMS1, PRDM1, PLAG1, PMS2, PML, PLCG1, PBX1, PIK3C2B, PDGFRA, PTGS2, PIK3R1, PLEKHG5, PDE4DIP, PIK3CA, PAX8, PIM1, PIK3R2, POU5F1, PSIP1,
POU5F1B, POT1, PTPN11, PTPRT, PIK3CB, PTEN, PGAP3, PDGFRB, PTPRD, PRKDC, PBRM1, PIK3CG, PPP2R1A, PER1, PTCH1
